Gene list: Teratoma
Species: Homo sapiens
Database: Harmonizome dataset CTD Gene-Disease Associations
Description: A germ cell and embryonal cancer that is an encapsulated tumor with tissue or organ components resembling normal derivatives of all three germ layers. (Human Disease Ontology, DOID_3307)
Link: http://ctdbase.org/detail.go?type=disease&acc=MESH:D013724
Set type: disease
Association: gene-disease associations by manual literature curation
Measurement: association by literature curation

Genes (54):
- PARP1 (poly(ADP-ribose) polymerase 1)
- BUB3 (BUB3 mitotic checkpoint protein)
- CDKN1B (cyclin dependent kinase inhibitor 1B)
- CDKN1A (cyclin dependent kinase inhibitor 1A)
- TNFAIP3 (TNF alpha induced protein 3)
- PMS1 (PMS1 homolog 1, mismatch repair system component)
- RRM2 (ribonucleotide reductase regulatory subunit M2)
- TP53 (tumor protein p53)
- F3 (coagulation factor III, tissue factor)
- TNFSF9 (TNF superfamily member 9)
- DUSP10 (dual specificity phosphatase 10)
- CASP8 (caspase 8)
- ABCG2 (ATP binding cassette subfamily G member 2 (JR blood group))
- KPNA2 (karyopherin subunit alpha 2)
- CSF2 (colony stimulating factor 2)
- SOD2 (superoxide dismutase 2)
- LMNB1 (lamin B1)
- ABCC1 (ATP binding cassette subfamily C member 1 (ABCC1 blood group))
- AKT1 (AKT serine/threonine kinase 1)
- CCL2 (C-C motif chemokine ligand 2)
- BECN1 (beclin 1)
- UBE2C (ubiquitin conjugating enzyme E2 C)
- VCAM1 (vascular cell adhesion molecule 1)
- CASP3 (caspase 3)
- ABCC2 (ATP binding cassette subfamily C member 2)
- MAP1LC3B (microtubule associated protein 1 light chain 3 beta)
- DONSON (DNA replication fork stabilization factor DONSON)
- EGR1 (early growth response 1)
- BAX (BCL2 associated X, apoptosis regulator)
- THBS1 (thrombospondin 1)
- ID3 (inhibitor of DNA binding 3)
- EDNRB (endothelin receptor type B)
- ERBB2 (erb-b2 receptor tyrosine kinase 2)
- BCL2 (BCL2 apoptosis regulator)
- MGMT (O-6-methylguanine-DNA methyltransferase)
- BCL2L1 (BCL2 like 1)
- RPS6KB1 (ribosomal protein S6 kinase B1)
- CCN4 (cellular communication network factor 4)
- TNFRSF10B (TNF receptor superfamily member 10b)
- NR1I2 (nuclear receptor subfamily 1 group I member 2)
- CSTA (cystatin A)
- ABCB1 (ATP binding cassette subfamily B member 1)
- TYMS (thymidylate synthetase)
- CD28 (CD28 molecule)
- HSPD1 (heat shock protein family D (Hsp60) member 1)
- BIRC3 (baculoviral IAP repeat containing 3)
- RAD54L (RAD54 like)
- IL6 (interleukin 6)
- NFE2L1 (NFE2 like bZIP transcription factor 1)
- CD4 (CD4 molecule)
- TFAP2A (transcription factor AP-2 alpha)
- FANCI (FA complementation group I)
- H2AX (H2A.X variant histone)
- TOP2A (DNA topoisomerase II alpha)
